Albuminoid family
Homo sapiens, HGNC gene groups

References: PMID:25349266.

Identifier: HGNC group 1620

Members (4):
- ALB (albumin)
- GC (GC vitamin D binding protein)
- AFM (afamin)
- AFP (alpha fetoprotein)
